GO term: regulation of cilium movement
Species: Bos taurus
Database: Gene Ontology annotations
Description: Any process that modulates the rate, frequency, or extent of cilium movement, the directed, self-propelled movement of a cilium.
Identifier: GO:0003352
Synonyms: regulation of microtubule-based flagellum movement
Parent terms: is a regulation of microtubule-based movement
Regulates: regulates cilium movement
Child terms with annotated genes: positive regulation of cilium movement (10); regulation of cilium beat frequency (11); regulation of cilium movement involved in cell motility (21)
Aspect: biological process
Evidence codes: IBA biological aspect of ancestor; IEA electronic annotation; ISS sequence or structural similarity

Genes annotated directly (4):
- CFAP298 (cilia and flagella associated protein 298): involved in, IEA
- CLXN (calaxin): involved in, ISS; IEA
- DRC1 (dynein regulatory complex subunit 1): involved in, IBA
- DRC2 (dynein regulatory complex subunit 2): involved in, IBA; IEA

Further genes annotated to more specific terms (23):
- IRGC (immunity related GTPase cinema)
- GAS2L2 (growth arrest specific 2 like 2)
- BBS4 (Bardet-Biedl syndrome 4)
- CCDC40 (coiled-coil domain 40 molecular ruler complex subunit)
- IQCF1 (IQ motif containing F1)
- CFAP206 (cilia and flagella associated protein 206)
- KIF9 (kinesin family member 9)
- MKKS (MKKS centrosomal shuttling protein)
- DNAAF1 (dynein axonemal assembly factor 1)
- RNASE10 (ribonuclease A family member 10 (inactive))
- CFAP20 (cilia and flagella associated protein 20)
- BBS2 (Bardet-Biedl syndrome 2)
- CATSPER1 (cation channel sperm associated 1)
- TACR1 (tachykinin receptor 1)
- CFAP43 (cilia and flagella associated protein 43)
- BBS1 (Bardet-Biedl syndrome 1)
- TACR2 (tachykinin receptor 2)
- PRDM14 (PR/SET domain 14)
- CFAP69 (cilia and flagella associated protein 69)
- TACR3 (tachykinin receptor 3)
- OR4M1 (olfactory receptor family 4 subfamily M member 1)
- DEFB1 (beta-defensin 1)
- TPPP2 (tubulin polymerization promoting protein family member 2)
